# UCUAAAU

Organism: Homo sapiens
Source: miEAA, miRBase Seed family mature

microRNAs (1):
hsa-miR-4799-5p
